ZSWIM3 (Homo sapiens): relations recorded in curated interaction databases

ZSWIM3 interacts with CCDC57 (IntAct/BioGRID) [PMID 32296183]; GMCL1 (IntAct) [PMID 32296183]; HNF4A (BIND) [PMID 14988562]; PPP1CA (IntAct/BioGRID) [PMID 19389623]; TP53 (BioGRID) [PMID 32807901]; TRAF2 (IntAct/BioGRID) [PMID 32296183].